autosomal recessive progressive external ophthalmoplegia with mitochondrial DNA deletions 4
Mus musculus, Alliance of Genome Resources disease annotations

A chronic progressive external ophthalmoplegia characterized by adult onset of eye muscle weakness and proximal limb muscle weakness that has material basis in homozygous or compound heterozygous mutation in the DGUOK gene on chromosome 2p13.1.

Identifier: DOID:0111516
Synonyms: adult-onset multiple mitochondrial DNA deletion syndrome due to DGUOK deficiency; adult-onset multiple mtDNA deletion syndrome due to DGUOK deficiency; PEOB4; progressive external ophthalmoplegia, autosomal recessive 4
Parent terms: is a Progressive External Ophthalmoplegia with Mitochondrial DNA Deletions, Autosomal Recessive
Evidence codes: IEA electronic annotation

Associated genes (1):
- Dguok (deoxyguanosine kinase): implicated via orthology, IEA based on DGUOK (Hsa)
